microRNA set: MORF4L2
Species: Homo sapiens
Database: miEAA, miRTarBase mature

microRNAs (40):
hsa-miR-4511, hsa-miR-100-5p, hsa-miR-3678-3p, hsa-miR-548az-5p, hsa-miR-767-5p, hsa-miR-1273h-3p, hsa-miR-3914, hsa-miR-224-3p, hsa-miR-4789-3p, hsa-miR-29a-3p, hsa-miR-29b-3p, hsa-miR-7855-5p, hsa-miR-4700-3p, hsa-miR-1276, hsa-miR-4710, hsa-miR-5009-5p, hsa-miR-3682-5p, hsa-miR-5000-3p, hsa-miR-6073, hsa-miR-4436a, hsa-miR-376c-3p, hsa-miR-505-3p, hsa-miR-6776-3p, hsa-miR-498-5p, hsa-miR-2467-3p,
hsa-miR-142-3p, hsa-miR-2392, hsa-miR-522-3p, hsa-miR-8058, hsa-miR-548b-3p, hsa-miR-652-3p, hsa-miR-17-5p, hsa-miR-20a-5p, hsa-miR-5683, hsa-miR-3605-5p, hsa-miR-5191, hsa-miR-4668-5p, hsa-miR-6847-5p, hsa-miR-548t-5p, hsa-miR-29c-3p
